Disease: mitochondrial complex V (ATP synthase) deficiency nuclear type 4
Species: Rattus norvegicus
Database: Alliance of Genome Resources disease annotations
Description: A mitochondrial complex V (ATP synthase) deficiency that has material basis in mutation in the ATP5F1A gene on chromosome 18q21.1.
Identifier: DOID:0060333
Synonyms: MC5DN4; mitochondrial complex V (ATP synthase) deficiency, ATP5A1 type; mitochondrial complex V (ATP synthase) deficiency, encephalopathic, ATP5A1 type
Parent terms: is a mitochondrial complex V (ATP synthase) deficiency
Child terms with annotated genes: mitochondrial complex V (ATP synthase) deficiency nuclear type 4A (1); mitochondrial complex V (ATP synthase) deficiency nuclear type 4B (1)
Evidence codes: IEA electronic annotation

Associated genes (1):
- Atp5f1a (ATP synthase F1 subunit alpha): implicated via orthology, IEA based on atp5f1a (Dre)
